Disease: Juvenile amyotrophic lateral sclerosis
Species: Homo sapiens
Database: DisGeNET, all sources
UMLS: C3468114
Class: Disease or Syndrome

Score 0.3 or more (4):
ALS2 FUS SIGMAR1 SPG11

Score below 0.1, mostly text-mined (16):
SETX, GARS1, DHX16, DDX46, MORF4, BSCL2, DDX19A, STRADB, TRAK2, C19orf12, CLEC4C, MTCO2P16, MTCO3P16, MTATP6P16, MTND4LP16, MTND3P16
